# PMC6547541-13059 2019 1713 MOESM2 ESM.xlsx-Eig DN-Unnamed 77

Organism: Homo sapiens
Source: Enrichr library Rummagene signatures
Set type: gene sets mined from supplementary tables of open-access papers
Resource: https://rummagene.com/

Labelled down (10):
- WWC1 (WW and C2 domain containing 1)
- YAP1 (Yes1 associated transcriptional regulator)
- ZNF710 (zinc finger protein 710)
- TRIM31 (tripartite motif containing 31)
- TRAF4 (TNF receptor associated factor 4)
- TTC7A (tetratricopeptide repeat domain 7A)
- ZBTB16 (zinc finger and BTB domain containing 16)
- SLC26A9 (solute carrier family 26 member 9)
- VTN (vitronectin)
- TLR3 (toll like receptor 3)

Study: PMC6547541
